Organism: Homo sapiens
Source: Enrichr library Rummagene signatures
Set type: gene sets mined from supplementary tables of open-access papers
Resource: https://rummagene.com/

Labelled down (16):
- CHMP2B (charged multivesicular body protein 2B)
- CNOT6 (CCR4-NOT transcription complex subunit 6)
- DERL1 (derlin 1)
- FDFT1 (farnesyl-diphosphate farnesyltransferase 1)
- GPAT4 (glycerol-3-phosphate acyltransferase 4)
- HIPK3 (homeodomain interacting protein kinase 3)
- MIMS1 (mitochondrial inner membrane structural 1)
- NAA50 (N-alpha-acetyltransferase 50, NatE catalytic subunit)
- PAFAH1B2 (platelet activating factor acetylhydrolase 1b catalytic subunit 2)
- PRKAR1A (protein kinase cAMP-dependent type I regulatory subunit alpha)
- PRPF8 (pre-mRNA processing factor 8)
- PTRHD1 (peptidyl-tRNA hydrolase domain containing 1)
- SDC1 (syndecan 1)
- THBS1 (thrombospondin 1)
- TUBB4B (tubulin beta 4B class IVb)
- VPS35 (VPS35 retromer complex component)

Gene set: PMC8863481-3758697.f1.docx-3-DOWN
Study: PMC8863481
